Organism: Homo sapiens
Source: DisGeNET, all sources
Class: Disease or Syndrome

Score below 0.1, mostly text-mined (6):
- RET (ret proto-oncogene)
- GDNF (glial cell derived neurotrophic factor)
- IL17A (interleukin 17A)
- NCAM1 (neural cell adhesion molecule 1)
- RARB (retinoic acid receptor beta)
- SOX10 (SRY-box transcription factor 10)

Disease: Hypoganglionosis
UMLS: C0546275
